positive regulation of neuron projection development
Bos taurus, Gene Ontology annotations

Any process that increases the rate, frequency or extent of neuron projection development. Neuron projection development is the process whose specific outcome is the progression of a neuron projection over time, from its formation to the mature structure. A neuron projection is any process extending from a neural cell, such as axons or dendrites (collectively called neurites).

Identifier: GO:0010976
Parent terms: is a regulation of neuron projection development; is a positive regulation of cell projection organization
Regulates: positively regulates neuron projection development
Child terms with annotated genes: positive regulation of dendritic spine morphogenesis (7); positive regulation of neuron projection regeneration (5); positive regulation of dendrite development (7); positive regulation of axon guidance (2)
Aspect: biological process
Evidence codes: IBA biological aspect of ancestor; IEA electronic annotation; ISS sequence or structural similarity

Genes annotated directly (6):
- FUT9 (fucosyltransferase 9): involved in, IEA; ISS
- LRRC7 (leucine rich repeat containing 7): involved in, IBA
- PLA2G3 (phospholipase A2 group III): involved in, IEA; ISS
- RAPGEF1 (Rap guanine nucleotide exchange factor 1): involved in, IBA
- SCARF1 (scavenger receptor class F member 1): involved in, IBA; IEA
- WNT5A (Wnt family member 5A): involved in, ISS; IEA

Genes annotated directly: involved in, IEA (28):
- LYN (LYN proto-oncogene, Src family tyrosine kinase)
- RELN (reelin)
- PRKCI (protein kinase C iota)
- PLXNB2 (plexin B2)
- NTRK2 (neurotrophic receptor tyrosine kinase 2)
- ABL2 (ABL proto-oncogene 2, non-receptor tyrosine kinase)
- RETREG3 (reticulophagy regulator family member 3)
- DAB2IP (DAB2 interacting protein)
- ALKAL2 (ALK and LTK ligand 2)
- SETX (senataxin)
- CAMK1 (calcium/calmodulin dependent protein kinase I)
- PTK2B (protein tyrosine kinase 2 beta)
- CBFA2T2 (CBFA2/RUNX1 partner transcriptional co-repressor 2)
- NTRK1 (neurotrophic receptor tyrosine kinase 1)
- ARHGAP35 (Rho GTPase activating protein 35)
- NCKIPSD (NCK interacting protein with SH3 domain)
- EP300 (E1A binding protein p300)
- APOE (apolipoprotein E)
- ARF6 (ADP ribosylation factor 6)
- TWF2 (twinfilin actin binding protein 2)
- NDNF (neuron derived neurotrophic factor)
- PLXNB3 (plexin B3)
- PRKD1 (protein kinase D1)
- AVIL (advillin)
- STYXL1 (serine/threonine/tyrosine interacting like 1)
- MARK2 (microtubule affinity regulating kinase 2)
- PTK6 (protein tyrosine kinase 6)
- EPHA3 (EPH receptor A3)

Genes annotated directly: involved in, ISS (5):
- CAMK2B (calcium/calmodulin dependent protein kinase II beta)
- PTN (pleiotrophin)
- RAP1A (RAP1A, member of RAS oncogene family)
- RAPGEF2 (Rap guanine nucleotide exchange factor 2)
- SNX3 (sorting nexin 3)

Further genes annotated to more specific terms (15):
COBL, CNTF, TUBB2B, BMP5, DHX36, ATOH7, PAFAH1B1, GRN, PACSIN1, CUX2, CAPRIN1, ALK, FKBP1B, BMP7, CAPRIN2
